Organism: Homo sapiens
Source: Harmonizome dataset Pathway Commons Protein-Protein Interactions
Set type: interacting protein
Association: protein-protein associations from low-throughput or high-throughput protein-protein interaction data
Measurement: association by data aggregation

Genes (1):
- CRX (cone-rod homeobox)

Gene list: RAX2
retina and anterior neural fold homeobox 2. This gene encodes a homeodomain-containing protein that plays a role in eye development. Mutation of this gene causes age-related macular degeneration type 6, an eye disorder resulting in accumulations of protein and lipid beneath the retinal pigment epithelium and within the Bruch's membrane. Defects in this gene can also cause cone-rod dystrophy type 11, a disease characterized by the initial degeneration of cone photoreceptor cells and resulting in loss of color vision and visual acuity, followed by the degeneration of rod photoreceptor cells, which progresses to night blindness and the loss of peripheral vision. [provided by RefSeq, Jul 2008] (NCBI Entrez Gene Database, 84839)
Link: http://www.ncbi.nlm.nih.gov/gene/84839
